Organism: Homo sapiens
Source: Human Reference Atlas ASCT+B tables
Organ: lymph node
References: Kunicki MA, Amaya Hernandez LC, Davis KL, Bacchetta R, Roncarolo MG. Identity and Diversity of Human Peripheral Th and T Regulatory Cells Defined by Single-Cell Mass Cytometry. J Immunol. 2018 Jan 1;2001:336-346. https://doi.org/10.4049/jimmunol.1701025. Epub 2017 Nov 27. PMID: 29180490.; https://doi.org/10.4049/jimmunol.1701025

Gene markers (3):
- CD3D (CD3 delta subunit of T-cell receptor complex)
- CXCR6 (C-X-C motif chemokine receptor 6)
- ITGA1 (integrin subunit alpha 1)

Protein markers (4):
CD45RA-, CD4+, CD3+, CD8-

Cell type: Memory CD4+ T cell, lymph node
Located in: Interfollicular Cortex; Paracortical Cord
